Relations of Homo sapiens TEK in curated interaction databases, through Pathway Commons

TEK interacts with A2M (IntAct/BioGRID) [PMID 35384245]; ABCF2 (IntAct/BioGRID) [PMID 35384245]; AHCTF1 (IntAct/BioGRID) [PMID 35384245]; AHSG (IntAct/BioGRID) [PMID 35384245]; AKT1 (BioGRID) [PMID 25792870]; ANGPT1 (BIND/IntAct/BioGRID/HPRD) [PMID 8980223, 9204896, 9723709, 12427764, 15542434, 20708158 and 1 more]; ANGPT2 (BIND/IntAct/DIP/BioGRID/HPRD) [PMID 9204896, 9723709, 12427764, 15542434, 15893672, 16732286 and 2 more]; ANGPT4 (BIND/IntAct/BioGRID/HPRD) [PMID 10051567, 15542434, 20708158]; ANGPTL1 (BIND/HPRD) [PMID 10051567, 15542434]; APP (BioGRID) [PMID 21832049]; ARF4 (IntAct/BioGRID) [PMID 35384245]; BAG6 (IntAct/BioGRID) [PMID 35384245]; BAZ1A (IntAct/BioGRID) [PMID 35384245]; BAZ1B (IntAct/BioGRID) [PMID 35384245]; BAZ2A (IntAct/BioGRID) [PMID 35384245]; C7orf50 (IntAct/BioGRID) [PMID 35384245]; CALM1 (BioGRID) [PMID 35384245]; CALM2 (IntAct/BioGRID) [PMID 35384245]; CALM3 (BioGRID) [PMID 35384245]; CAV1 (BioGRID) [PMID 28760776]; CBL (BioGRID) [PMID 19689429]; CCDC86 (IntAct/BioGRID) [PMID 35384245]; CDC37 (IntAct/BioGRID) [PMID 35384245]; CNBP (IntAct/BioGRID) [PMID 35384245]; CYP1B1 (IntAct) [PMID 28620713].
TEK interacts with DDX27 (IntAct/BioGRID) [PMID 35384245]; DDX54 (IntAct/BioGRID) [PMID 35384245]; DNAJC9 (IntAct/BioGRID) [PMID 35384245]; DOK2 (BioGRID/HPRD) [PMID 9764820, 11689432]; DOK4 (HPRD) [PMID 11470823]; DUSP18 (IntAct/BioGRID) [PMID 28065597]; DYNC1H1 (IntAct/BioGRID) [PMID 35384245]; DYNC1LI1 (IntAct/BioGRID) [PMID 35384245]; EBNA1BP2 (IntAct/BioGRID) [PMID 35384245]; EIF2S1 (IntAct/BioGRID) [PMID 35384245]; EIF2S2 (IntAct/BioGRID) [PMID 35384245]; EMD (IntAct/BioGRID) [PMID 35384245]; ERBB2 (BioGRID) [PMID 30898150]; GLO1 (IntAct/BioGRID) [PMID 35384245]; GPI (IntAct/BioGRID) [PMID 35384245]; GRB14 (HPRD) [PMID 10521483]; GRB2 (HPRD) [PMID 7478529]; GRB7 (HPRD) [PMID 10521483]; GTPBP4 (IntAct/BioGRID) [PMID 35384245]; HNRNPUL2 (IntAct/BioGRID) [PMID 35384245]; HPRT1 (IntAct/BioGRID) [PMID 35384245]; HSPA1A (BioGRID) [PMID 35384245]; HSPA1B (BioGRID) [PMID 35384245]; HSPA7 (BioGRID) [PMID 35384245]; HYOU1 (IntAct/BioGRID) [PMID 35384245].
TEK interacts with IARS1 (IntAct/BioGRID) [PMID 35384245]; IKBKG (IntAct/BioGRID) [PMID 20098747]; ILKAP (IntAct/BioGRID) [PMID 28065597]; KCNT2 (BioGRID) [PMID 33961781]; KIF2A (IntAct/BioGRID) [PMID 35384245]; KRI1 (IntAct/BioGRID) [PMID 35384245]; LANCL1 (IntAct/BioGRID) [PMID 35384245]; MACROH2A1 (IntAct/BioGRID) [PMID 35384245]; MAD2L1 (IntAct/BioGRID) [PMID 35384245]; MAPK3 (IntAct/BioGRID) [PMID 23602568]; MDN1 (IntAct/BioGRID) [PMID 35384245]; MRPL24 (IntAct/BioGRID) [PMID 35384245]; MRPS25 (IntAct/BioGRID) [PMID 35384245]; MRPS27 (IntAct/BioGRID) [PMID 35384245]; MRPS9 (IntAct/BioGRID) [PMID 35384245]; MRTO4 (IntAct/BioGRID) [PMID 35384245]; MYH14 (IntAct/BioGRID) [PMID 35384245]; NAT10 (IntAct/BioGRID) [PMID 35384245]; NDUFA4 (IntAct/BioGRID) [PMID 35384245]; NOP53 (IntAct/BioGRID) [PMID 35384245]; NQO1 (BioGRID) [PMID 33961781]; NSA2 (IntAct/BioGRID) [PMID 35384245]; NSUN2 (IntAct/BioGRID) [PMID 35384245]; NUDT12 (IntAct/BioGRID) [PMID 35384245]; NUP205 (IntAct/BioGRID) [PMID 35384245].
TEK interacts with NUP93 (IntAct/BioGRID) [PMID 35384245]; PDGFRB (IntAct/BioGRID) [PMID 35384245]; PEBP1 (IntAct/BioGRID) [PMID 35384245]; PFKL (IntAct/BioGRID) [PMID 35384245]; PHF6 (IntAct/BioGRID) [PMID 35384245]; PIK3R1 (HPRD) [PMID 10521483]; PKM (IntAct) [PMID 24606918]; POGZ (IntAct/BioGRID) [PMID 35384245]; PRKDC (IntAct/BioGRID) [PMID 35384245]; PSMA3 (IntAct/BioGRID) [PMID 35384245]; PSMB7 (IntAct/BioGRID) [PMID 35384245]; PTK2 (BioGRID) [PMID 25792870]; PTPN11 (IntAct/BioGRID/HPRD) [PMID 10521483, 28065597]; PTPN12 (IntAct) [PMID 19167335]; PTPRB (IntAct/HPRD) [PMID 10557082, 19167335]; PTPRC (IntAct) [PMID 19167335]; PTPRG (IntAct) [PMID 19167335]; PTPRJ (IntAct) [PMID 19167335]; PTPRK (IntAct) [PMID 19167335]; PTPRO (IntAct) [PMID 19167335]; PTPRR (IntAct/BioGRID) [PMID 28065597]; PWP1 (IntAct/BioGRID) [PMID 35384245]; RAB6A (IntAct/BioGRID) [PMID 35384245]; RBM14 (IntAct/BioGRID) [PMID 35384245]; RBM28 (IntAct/BioGRID) [PMID 35384245].
TEK interacts with RIF1 (IntAct/BioGRID) [PMID 35384245]; RRS1 (IntAct/BioGRID) [PMID 35384245]; SAR1A (IntAct/BioGRID) [PMID 35384245]; SHC1 (IntAct/BioGRID/HPRD) [PMID 14665640]; SHC4 (BioGRID) [PMID 33495401]; SKIC3 (IntAct/BioGRID) [PMID 35384245]; SLFN11 (IntAct/BioGRID) [PMID 35384245]; SMARCA1 (IntAct/BioGRID) [PMID 35384245]; SMARCA5 (IntAct/BioGRID) [PMID 35384245]; SMC2 (IntAct/BioGRID) [PMID 35384245]; SOCS1 (BIND/BioGRID/HPRD) [PMID 10022833, 29991678]; SSRP1 (IntAct/BioGRID) [PMID 35384245]; STAT5A (HPRD) [PMID 14726409]; STAT5B (HPRD) [PMID 14726409]; STT3A (IntAct/BioGRID) [PMID 35384245]; STYX (IntAct/BioGRID) [PMID 28065597]; TBCA (IntAct/BioGRID) [PMID 35384245]; TIE1 (BioGRID/HPRD) [PMID 10995770]; TIMM44 (IntAct/BioGRID) [PMID 35384245]; TNIP2 (BioGRID/HPRD) [PMID 12609966]; UBE2N (IntAct/BioGRID) [PMID 35384245]; UBL4A (IntAct/BioGRID) [PMID 35384245]; UCHL1 (IntAct/BioGRID) [PMID 35384245]; USP9X (IntAct/BioGRID) [PMID 35384245]; WDR3 (IntAct/BioGRID) [PMID 35384245].
TEK interacts with XPOT (IntAct/BioGRID) [PMID 35384245]; YTHDC2 (IntAct/BioGRID) [PMID 35384245]; YTHDF3 (IntAct/BioGRID) [PMID 35384245]; ZC3H18 (IntAct/BioGRID) [PMID 35384245]; ZNF326 (IntAct/BioGRID) [PMID 35384245].